# meiotic spindle assembly

Organism: Saccharomyces cerevisiae S288C
Source: Gene Ontology annotations
Aspect: biological process
Evidence codes: IMP mutant phenotype

The aggregation, arrangement and bonding together of a set of components to form the spindle that contributes to the process of meiosis.

Genes annotated directly (1):
- CDC5 (polo kinase CDC5): involved in, IMP PMID:20237423; IMP PMID:24386320

Identifier: GO:0090306
Synonyms: spindle assembly involved in meiosis
Parent terms: is a meiotic spindle organization; is a spindle assembly; part of meiotic chromosome segregation
